Elevated Alpha-Fetoprotein
Homo sapiens, Harmonizome dataset DisGeNET Gene-Phenotype Associations

An increased concentration of alpha-fetoprotein. (Human Phenotype Ontology, HP_0006254)

Link: https://www.disgenet.org/browser/0/1/0/C0235971
Set type: phenotype
Association: gene-phenotype associations curated from genetic association studies
Measurement: genetic association by data aggregation from genome-wide association and other genetic association studies

Genes (14):
ATM, C11orf65, CTNNB1, FAH, FLI1, MAD2L2, MET, PEX6, PIGN, PIK3R5, RNF168, SETX, SLC25A13, SLC52A2
